# gga-miR-6645-5p

Organism: Gallus gallus
Source: miRDB v6.0
Method: targets predicted by MirTarget, scored from 50 to 100; a score above 80 is most likely real

Predicted targets, score 80 to 90 (24):
- ACVR2A (activin A receptor type 2A)
- CEP44 (centrosomal protein 44)
- CYTH4 (cytohesin 4)
- ENPP3 (ectonucleotide pyrophosphatase/phosphodiesterase 3)
- F10 (coagulation factor X)
- GALNTL6 (polypeptide N-acetylgalactosaminyltransferase-like 6)
- HCRT (hypocretin neuropeptide precursor)
- HDAC1 (histone deacetylase 1)
- IGDCC3 (immunoglobulin superfamily DCC subclass member 3)
- IQSEC3 (IQ motif and Sec7 domain 3)
- MAP9 (microtubule associated protein 9)
- NAT8L (N-acetyltransferase 8 like)
- NCAPH2 (non-SMC condensin II complex subunit H2)
- PDE6D (phosphodiesterase 6D)
- PURG (purine rich element binding protein G)
- RAD9B (RAD9 checkpoint clamp component B)
- RASGRF2 (Ras protein specific guanine nucleotide releasing factor 2)
- RPESL (RPE-spondin-like)
- SENP5 (SUMO1/sentrin specific peptidase 5)
- SS18 (SS18, nBAF chromatin remodeling complex subunit)
- SYNGR1 (synaptogyrin 1)
- TNFRSF11A (TNF receptor superfamily member 11a)
- TPRXL (tetrapeptide repeat homeobox like)
- VAT1L (vesicle amine transport 1 like)

Predicted targets, score 90 to 100 (9):
- ADGRA2 (adhesion G protein-coupled receptor A2)
- ADGRD2 (adhesion G protein-coupled receptor D2)
- ATP6V0A2 (ATPase H+ transporting V0 subunit a2)
- BZW1 (basic leucine zipper and W2 domains 1)
- CLIC2 (chloride intracellular channel 2)
- FOXK1 (forkhead box K1)
- NTRK3 (neurotrophic receptor tyrosine kinase 3)
- SOGA1 (suppressor of glucose, autophagy associated 1)
- STRA6 (stimulated by retinoic acid 6)

Transcript models since retired from RefSeq, score 80 or more (18):
XM_004937396 XM_004937401 XM_004946512 XM_004947583 XM_015277827 XM_015278809 XM_015281051 XM_015281199 XM_015281247 XM_015281465 XM_015283382 XM_015286095 XM_015290241 XM_015291491 XM_015291492 XM_015291982 XM_015298883 XM_422725
